Organism: Homo sapiens
Source: MSigDB C2, Enrichment Map gene sets

Genes (7):
JUN MAPK14 FYN THBS1 FOS CASP3 CD36

Pathway: BIOCARTA_TSP1_PATHWAY
